Organism: Homo sapiens
Source: miEAA, NPInter mature

microRNAs (1):
- hsa-miR-449a

microRNA set: circRNA-000911
